Gene set: chloride transport
Species: Homo sapiens
Database: Harmonizome dataset GO Biological Process Annotations 2025
Description: The directed movement of chloride into, out of or within a cell, or between cells, by means of some agent such as a transporter or pore. (Gene Ontology, GO_0006821)
Link: http://amigo.geneontology.org/amigo/term/GO:0006821
Set type: biological process
Association: gene-biological process associations from curated gene annotations
Measurement: association by literature curation

Genes (91):
- ANO1 (anoctamin 1)
- ANO10 (anoctamin 10)
- ANO2 (anoctamin 2)
- ANO3 (anoctamin 3)
- ANO4 (anoctamin 4)
- ANO5 (anoctamin 5)
- ANO6 (anoctamin 6)
- ANO7 (anoctamin 7)
- ANO8 (anoctamin 8)
- ANO9 (anoctamin 9)
- APOL1 (apolipoprotein L1)
- BEST1 (bestrophin 1)
- BSND (barttin CLCNK type accessory subunit beta)
- CFTR (CF transmembrane conductance regulator)
- CLCN1 (chloride voltage-gated channel 1)
- CLCN2 (chloride voltage-gated channel 2)
- CLCN3 (Cl-/H+ antiporter 3)
- CLCN4 (Cl-/H+ antiporter 4)
- CLCN5 (Cl-/H+ antiporter 5)
- CLCN6 (Cl-/H+ antiporter 6)
- CLCN7 (Cl-/H+ antiporter 7)
- CLCNKA (chloride voltage-gated channel Ka)
- CLCNKB (chloride voltage-gated channel Kb)
- CLIC1 (CLIC family member 1)
- CLIC2 (CLIC family member 2)
- CLIC3 (CLIC family member 3)
- CLIC4 (CLIC family member 4)
- CLIC5 (CLIC family member 5)
- FXYD1 (FXYD domain containing ion transport regulator 1)
- FXYD3 (FXYD domain containing ion transport regulator 3)
- GABRA1 (gamma-aminobutyric acid type A receptor subunit alpha1)
- GABRA2 (gamma-aminobutyric acid type A receptor subunit alpha2)
- GABRA3 (gamma-aminobutyric acid type A receptor subunit alpha3)
- GABRA4 (gamma-aminobutyric acid type A receptor subunit alpha4)
- GABRA5 (gamma-aminobutyric acid type A receptor subunit alpha5)
- GABRA6 (gamma-aminobutyric acid type A receptor subunit alpha6)
- GABRB1 (gamma-aminobutyric acid type A receptor subunit beta1)
- GABRB2 (gamma-aminobutyric acid type A receptor subunit beta2)
- GABRB3 (gamma-aminobutyric acid type A receptor subunit beta3)
- GABRD (gamma-aminobutyric acid type A receptor subunit delta)
- GABRE (gamma-aminobutyric acid type A receptor subunit epsilon)
- GABRG1 (gamma-aminobutyric acid type A receptor subunit gamma1)
- GABRG2 (gamma-aminobutyric acid type A receptor subunit gamma2)
- GABRG3 (gamma-aminobutyric acid type A receptor subunit gamma3)
- GABRP (gamma-aminobutyric acid type A receptor subunit pi)
- GABRQ (gamma-aminobutyric acid type A receptor subunit theta)
- GABRR1 (gamma-aminobutyric acid type A receptor subunit rho1)
- GABRR2 (gamma-aminobutyric acid type A receptor subunit rho2)
- GABRR3 (gamma-aminobutyric acid type A receptor subunit rho3)
- GLRA1 (glycine receptor alpha 1)
- GLRA2 (glycine receptor alpha 2)
- GLRA3 (glycine receptor alpha 3)
- GLRB (glycine receptor beta)
- KCNK1 (potassium two pore domain channel subfamily K member 1)
- KCNK2 (potassium two pore domain channel subfamily K member 2)
- LRRC8A (leucine rich repeat containing 8 VRAC subunit A)
- NMUR1 (neuromedin U receptor 1)
- OSTM1 (osteoclastogenesis associated transmembrane protein 1)
- P2RX5 (purinergic receptor P2X 5)
- PACC1 (proton activated chloride channel 1)
- SLC12A1 (solute carrier family 12 member 1)
- SLC12A2 (solute carrier family 12 member 2)
- SLC12A3 (solute carrier family 12 member 3)
- SLC12A4 (solute carrier family 12 member 4)
- SLC12A5 (solute carrier family 12 member 5)
- SLC12A6 (solute carrier family 12 member 6)
- SLC12A7 (solute carrier family 12 member 7)
- SLC12A8 (solute carrier family 12 member 8)
- SLC12A9 (solute carrier family 12 member 9)
- SLC17A7 (solute carrier family 17 member 7)
- SLC1A1 (solute carrier family 1 member 1)
- SLC1A3 (solute carrier family 1 member 3)
- SLC1A7 (solute carrier family 1 member 7)
- SLC26A1 (solute carrier family 26 member 1)
- SLC26A11 (solute carrier family 26 member 11)
- SLC26A2 (solute carrier family 26 member 2)
- SLC26A3 (solute carrier family 26 member 3)
- SLC26A4 (solute carrier family 26 member 4)
- SLC26A5 (solute carrier family 26 member 5)
- SLC26A6 (solute carrier family 26 member 6)
- SLC26A7 (solute carrier family 26 member 7)
- SLC26A8 (solute carrier family 26 member 8)
- SLC26A9 (solute carrier family 26 member 9)
- SLC4A1 (solute carrier family 4 member 1 (Diego blood group))
- SLC4A10 (solute carrier family 4 member 10)
- SLC4A8 (solute carrier family 4 member 8)
- SLC5A1 (solute carrier family 5 member 1)
- SLC5A8 (solute carrier family 5 member 8)
- SLC6A1 (solute carrier family 6 member 1)
- TTYH1 (tweety family member 1)
- TTYH3 (tweety family member 3)
